Organism: Mus musculus (genes given as human orthologs)
Source: Harmonizome dataset JASPAR Predicted Mouse Transcription Factor Targets 2025
Set type: transcription factor
Association: target gene-transcription factor associations predicted using known transcription factor binding site motifs
Measurement: association by computational motif search

Genes (2500):
SYCP3, PRAMEF7, SPIN2B, VN1R5, EIF1AY, H2AL3, FAM9B, PRL, KRTAP4-5, KRTAP4-1, ALYREF, SSX4B, OR4C15, DEFA6, ZNF34, SERPINA3, KRTAP29-1, OR5P2, OR2AG2, SERPINA1, MAGEA10, LOC107987479, LILRB5, DDX59-AS1, CYP4F12,
CLDN34, OR10AG1, SPOP, AADACL4, SERPINB9, ZNF429, KRTAP5-11, CD209, OR8G5, OR5B3, ACOT1, RNF26, RNASE3, OR4X2, OR10A3, OR5T2, BGLAP, CCL21, TRIM5, CLEC2D, CTTNBP2, CLEC4C, PPP1R9B, CES1, GSTM1,
CHIA, ANG, SULT2A1, ZNF780A, ZNF233, CDC5L, IFNL2, KRTAP13-3, IFNA7, SLCO1A2, MLLT1, MSANTD5, OR4B1, OR2AK2, MRGPRX1, SIRPB1, ZNF845, FBXW12, SLC60A2, SLC41A1, GZMB, RORA, RNF112, APH1B, MRGPRF,
KLK1, PHF11, RTBDN, ATP2B4, AOC1, CELA3A, RETNLB, MAGEB6, PCNX4, ZFPM1, KRTAP5-2, IRGM, TAS2R14, CISD3, IL2RB, RDH16, SERPINB3, UNC93A, KRTAP10-11, HBA2, ZMYM2, ARHGAP30, CROCC, GSX2, SLC25A2,
FCMR, TLL2, APOL3, OR4A16, OBP2B, TNNI2, PLPP2, OR2T5, TXN2, GIMAP5, DPEP1, CYP3A5, VN1R4, OR5AN1, OSBPL2, S100A9, POTEA, CD300LF, TRAPPC6A, BLOC1S3, CWC22, SLC25A37, EGFL7, LRRC55, ASAP1,
RNASE1, TIAM2, KMT2A, MTX1, TMEM208, FAM110A, LTBP3, LAYN, SH3RF3, LCTL, GPR153, NPHS2, SPNS1, HSP90B1, GBGT1, OR7G3, SLFN12L, RPS6KB2, SLC9A7, CCNI, OAS1, LHFPL6, PLIN4, RASGRP1, RSPH3,
MEGF6, OR2H1, BEGAIN, MPZ, IFT27, KDM2A, ZBTB14, NAT8, SLC23A1, FLOT2, CCDC9B, SLC25A27, FFAR1, SLC40A1, HTR4, PKN2, OR8K3, SIGLEC15, CYP39A1, ZNF724, ZNF747, CES2, MUSK, NCAPG, TEKTIP1,
TEX13B, MIS18A, NOL4, DNAAF3, RBMY1D, SH2D1B, CHPT1, GAST, KCNH8, PPP1R18, BTBD19, C1D, CSRP1, TTC21B, FCN1, CORIN, COPG2, ELFN1, SLC1A1, TIMM50, ENTHD1, TBX6, SLC26A9, PRDX5, MEF2A,
TMEM125, OR7A17, C2CD4C, POLD4, KCTD10, ZC3H12A, THSD4, CLTC, CEACAM21, RAB27A, MPLKIP, ARL6IP6, PRPF40A, GPIHBP1, C1GALT1C1, GPR45, NLRP9, ILDR2, LRRC32, PPP1R2B, TJP3, NKX2-5, KLK6, DEGS2, FBXL7,
AKR1B10, CHEK2, TAS1R2, DMXL2, BRWD3, ZFTA, NEURL4, SPMIP5, OR1I1, SP8, GAL3ST1, HAVCR1, STAC2, GPR50, UGT1A7, UBL4A, PRRG3, PRAF2, SLC22A9, STK24, OR2A14, PPFIA2, INO80D, PXDN, PMEPA1,
TNFRSF25, KLHL32, MX1, AGO1, ARHGEF7, S100PBP, YARS1, UNC13D, GSKIP, ARFIP1, CACNA1H, PLD2, RAB5C, BDKRB2, LZTS3, GNA11, SERPINB1, MYRF, GML, GUCY2D, MOGAT2, SLC16A9, GPR155, PLLP, ATP5MC3,
TNRC6C, UNC5D, FIS1, TES, SPRY4, TPCN1, EPHA6, TGIF2, PFKFB3, ATP11A, ITPR2, ANO1, OPHN1, KIF7, BCL3, FLII, DYNLL2, PHLDB1, SYNGAP1, BOD1L1, STARD5, PDXK, CALML5, CD74, STK4,
THSD7A, DNASE1, CNGB1, DSE, TMEM184B, GDAP1L1, NKAIN4, KLC3, DUSP29, WDR6, SLIT3, OR51B6, HMCN2, CLEC4M, DNAJC5B, PRPH2, DYNLT1, PSCA, RIMBP2, CYP4B1, PCDHGA5, SLC25A15, ZNF892, ERICH6B, CDC34,
FAM3D, DNASE1L1, OR3A1, F8, TRIM43B, RNF182, MYO1E, NAPB, PCSK7, RNF214, GALNTL6, ATP5ME, NFE2, SLC33A1, AFAP1L2, TMPRSS2, PHF14, TSTD1, CIBAR2, NRBP2, RRP9, POU5F1, EMP3, RFLNA, PAGR1,
VEGFB, PDIA5, APOC3, H4C15, EXTL3, OR2W3, CCNA1, DMAP1, IL6ST, OR4C45, HOXA6, TNS3, PITX1, ADAMTSL5, ALKBH6, PROM1, TMEM247, LFNG, POLR3D, CYP2A7, ARSK, SKIC3, FNBP1, ATP8B1, OR6C1,
FMNL1, RPS6KL1, CD79B, OR7E24, CUBN, DPYSL5, TAS2R10, GPR137C, CCT5, GNG13, SPDEF, FAM204A, ETNK2, CIMAP1B, PIK3C2A, TCF3, MTSS1, FNDC3B, BEND7, CRYBA4, KREMEN2, POLR1D, TANC1, TACR2, MTA1,
SP140, CMIP, SLC34A3, BACC1, ENO4, HSPA12A, PDZD2, TFF3, GALNT3, ALPK3, RIMS2, BRD2, KLHDC8B, LDLRAP1, MFGE8, HCRT, OR56A4, PRKAG2, IGIP, SNX19, YPEL2, DSC3, SAXO1, ATG2B, PKP1,
SERTM1, TENT5C, UBQLN4, CNMD, FAT2, NDRG4, FOXO6, LEFTY1, ANKZF1, ATG9A, GGA3, MRPS7, ANKRD16, MPP2, SNX8, SPON2, GFRA2, ZP2, TSR1, C1S, CALM3, MIPEP, SLC38A3, SPECC1L, OR7D4,
REPS1, RSKR, S100B, ZBTB21, SMIM5, PDGFB, HLA-DMB, FZD9, DYNLRB1, NBR1, SLC49A4, ADCY8, ZCCHC13, MATN4, CHCHD2, OR5H15, TKFC, RAB11FIP1, CAMK1G, DUSP2, CYP2J2, ZFAND1, MRPS35, DHX9, CFH,
STON1, SGMS1, GPRC5C, OR10G6, PAOX, MTERF1, ATP8B3, CHD6, RNASEL, RHBDL2, UGT1A3, TEX19, LY75-CD302, RHOD, CABCOCO1, ANTXR2, ECT2L, TCEANC2, SPSB4, ANO5, ACAN, CAP1, MAOB, LDHD, TMED4,
TRABD2B, TMEM130, CRABP2, EFS, GCFC2, EGFL8, TAOK2, CADM4, CFAP410, TEKT3, SDC4, ATP6V1A, ZNF740, SPCS3, MRPL37, LGI2, TBC1D17, AKT1S1, LRPPRC, MBD4, KATNIP, NLRP3, ART3, FAM209B, KCNK9,
CAMKK2, KHDRBS2, PATE4, N4BP3, ITIH4, SAMD4B, PLA2G6, SCN5A, TNFRSF14, ALLC, ATG4A, SMTNL2, CYP4F2, GALNT6, SIX1, UQCC1, CD59, UGT1A6, MFNG, DYNLL1, GLIS2, ZNF334, ACAA1, LOC102724560, NIPA1,
SCARB1, RCAN2, NUDT16, DYNLT2, POFUT1, PLAGL2, CDIP1, SNED1, S100A2, EPX, PLPPR3, KIR2DL4, CNKSR3, NCMAP, SIAH1, CABP1, AGO3, PBLD, NOXA1, RYR1, ORM2, NHP2, KLHL40, CELF3, SCGB1D1,
TIAM1, AGXT, COX20, TMEM203, PLXNB3, NHSL2, RASSF7, TERF2IP, KARS1, TNPO3, UBE2V1, PIK3R5, ERVFRD-1, KRT75, WNK4, ACY3, CRYBG2, ATP6V0B, WFIKKN2, ZBTB37, MICAL2, RPL35, EGR4, OR1S2, MLF2,
KHDC1L, PRDM14, MAP4K2, RAB43, VPS28, IRX6, WDR62, NLRP1, ANP32A, SLC22A5, SSBP2, C1QTNF1, ARHGAP1, CYFIP2, TMEM82, CHAMP1, TTC12, TERF1, SEC61A2, FEV, FMOD, VRK3, LIAS, CALCR, PLEKHF2,
PAX6, NNT, STEAP1B, ACTA1, MAP1LC3A, SLC22A3, FUNDC2, FAM111A, KLHDC2, CPEB1, PRKCSH, ATP9A, STX1B, GJA8, SLC10A6, TCF7L2, PLBD2, MRPL41, MINDY4, COXFA4, PTPN13, PRKX, CR1, ANXA8L1, PRSS54,
SACS, CACNG6, CCRL2, TMC4, DUSP22, ALOX15, SPMIP1, KLK9, JUND, AKAP8L, SYNE3, OR2Y1, LDB2, AQP9, KCNIP3, ARHGDIG, COX11, STXBP4, ANGPT4, CHUK, GCGR, SAMD4A, OR1R1, AFTPH, STAM,
TEKT4, IL11RA, NLGN2, WNT8A, NOP14, SLC7A7, TMC2, GBP6, GLRX5, CYP2W1, CLDN5, FOXRED2, DIRAS1, AK8, SNAI3, ANKRD11, WRN, EMP2, S100G, VTI1B, CDH4, KCNH3, MYO16, DUSP12, NCOA2,
SDSL, SEC14L2, KRTAP11-1, TMT1A, WNT8B, SLC4A1, SH3PXD2A, ATPSCKMT, WNT5A, FGFR2, FADS2, NRGN, POLK, RYR2, WDR46, KIF3C, LEP, MAG, DNAJC30, GP1BA, CRHR2, MSLN, CNKSR2, SH2D3C, ALPL,
HOXA3, MPIG6B, TBC1D24, XPO7, MT4, PTF1A, ZNF185, ALS2CL, TMIE, KRT36, NANOS3, KLF9, HTRA3, TULP3, ADAMTS8, GNPDA2, EBF4, GJA4, RAB11A, NFAM1, KCTD19, LRRC36, FAM227A, SLC2A5, CDK18,
CRLF1, SACK1H, MYL2, ANKRD2, SLC60A1, ESRRG, TFAP2C, RPH3AL, FRZB, PDLIM2, LY6H, EML1, GJB3, CIAO3, MCM3, AMH, ZP4, SLC5A9, CUZD1, IRF5, UMODL1, PTX4, CGREF1, BBS12, EEF1A2,
SLC38A1, PNMA6F, CPT1A, ZNF641, P4HA2, GGA2, CIDEC, GUK1, CIZ1, ST3GAL3, SNX6, S100A10, LMNB2, AUTS2, CDH22, MSL1, HS6ST2, FAM78A, PTGDS, ERBB4, RTCA, TBXA2R, TBK1, GRK1, TSKU,
SMAGP, RAD54L2, STAB1, PLXNA3, PWWP3B, DPH1, SYN3, ENOPH1, OR4C16, MBD6, KCNF1, DGKI, PIP4K2B, SUN5, TOMM40L, GRINA, CD82, MIA3, FXYD3, TUT7, KRT8, RBM39, FIGLA, ZRANB2, TAS1R3,
PDCD1, NPHS1, RNASE4, KLHL29, LAMA4, DCTN3, GSDMA, SP7, HSDL1, DNAAF1, FOXO3, SETD7, MEA1, VPS72, ZZZ3, MESD, MIB2, COBLL1, KIF20B, ZNF566, ANXA5, MYBPH, ANKS4B, GDF9, B4GALNT2,
HOXC8, RABGAP1, CAMK2N1, FEM1B, SLBP, CTRB1, NINJ2, RAMP1, CCL27, GALP, SH3TC1, ADH7, PPP1R14B, MAMDC2, TUBGCP2, MPG, YKT6, ZNF143, ZHX1, CPE, UGCG, ABCC5, MFSD2A, RNF138, CHMP1A,
WNT3A, ZNF76, AMBP, DNAH6, USP46, FSTL4, EMCN, CEP192, ZNF280C, CPT1B, PIGU, TRAF1, HIVEP2, STK39, DNAJC14, ZNF263, TAC4, EXOC3L1, PALM, REM2, TFF2, HS3ST6, MANEAL, DUSP5, OR8B12,
MED15, PLPP7, RPL36, SKOR1, MEGF9, P2RX2, MICAL3, FBH1, LPIN2, SYCP2, DARS1, LY6L, NOL11, FOLH1, KHSRP, HELZ, PDE8B, CUX2, H2BC13, STXBP6, LAMA5, HDLBP, NCOA1, TADA3, ARPC4-TTLL3,
COG1, OGFOD3, HEXD, RNASEH1, UCKL1, EVPL, SGSM2, HOOK3, OLAH, SEMA5A, RAB3GAP2, GNA15, SNRPD3, GPANK1, PDGFRA, SERPINA2, SACK1E, PLEKHG2, SOX14, TRPC4AP, SLC24A1, TOP1MT, FAM13C, SLC22A7, NMUR1,
MMP24, SPI1, LAD1, CHRM1, NSMCE2, WASHC5, CSGALNACT1, DNAJB1, TECR, NUDCD3, TMEM263, TMEM40, SEMA4C, NBEA, CCDC177, ADORA1, LRRC74A, N4BP1, CMC1, ARHGAP25, CYBA, SPTY2D1, FKBP15, SH3TC2, HS1BP3,
ACAP1, PSMF1, SRSF6, IKZF5, CALU, ERG, AP3D1, FOXO4, PHLDA1, RUFY4, SMIM12, POC1B-GALNT4, PBX2, TEX261, ADORA2B, HPCA, NCAPH, DOK7, SPEM1, KMT2D, C1QBP, NBEAL2, CBR1, BEND5, DHRS11,
SPATA18, GABRE, BBS10, ELF5, PRKAG3, VPS53, TLCD3A, PLEKHM2, KAT6A, PTHLH, SLC24A4, TRIM15, ZNF395, LETM1, CD19, GMFB, MCFD2, NF2, TASOR2, NHLH1, ADGRF1, PFDN5, HS6ST1, PRR22, DCDC2C,
CDCA4, TIRAP, PARVB, PDP2, LCK, UBE3B, GSTO2, COL4A6, DOCK1, COL4A2, COL4A1, SALL1, AZIN2, CLDN2, MSRA, LAMA1, AQP7, YAF2, GNB2, RASSF4, LMX1B, PRCC, OR10G9, TEF, MRGPRE,
DNAH2, MOB3C, WNT7B, PCDHA4, PTPN6, BEND2, MYEF2, NUP107, RFLNB, FRS3, KCNE3, HLF, TELO2, BTNL9, PIP4K2C, CDH5, GPR20, OR1A2, SLC22A4, CLU, CDSN, WDR54, CCDC185, MFHAS1, CRTAC1,
OR11H6, NECAB3, BSPH1, GRID1, SUSD4, CARD11, RLN3, FAM187B, LPAR3, GNAT1, MPO, CNTN4, BLTP1, OSBPL6, SLC7A8, ALDH9A1, SULT1C3, SLC25A21, GTF2I, TCOF1, RAC2, ADAM8, GNPDA1, NFXL1, TSSK1B,
IL17RC, CNIH2, NPRL3, OR6C6, VEGFC, SHISA4, DDX3X, GTF3C1, SGO2, SUPT7L, PHF10, IGLON5, ABCB9, BICRA, TNNC2, LDLRAD1, RWDD2B, ORC6, ATXN7, LRRC38, DAGLA, TLK1, STPG1, MYH3, BHLHE40,
PHC3, GPATCH11, BCAS3, CHKB, BAIAP2, MMEL1, LDHA, ZNF451, TNNI1, DDX4, FYCO1, PPY, LYPD3, BTBD6, FRAT1, CNGA4, PRPF4, TAPBPL, SPATC1, EFHD1, OMP, TRAPPC14, PANX1, FCHO2, FGR,
RPRD1A, ZMYM4, SGK3, CEBPB, DRD2, KCNH4, CFAP69, ANKRD60, CDK5, CYTH1, CH25H, SLC6A12, GALNT18, DHX40, MAP3K21, PIH1D2, NKAPD1, PLCD1, DDX19A, RAPGEF2, PCYOX1, CORO7-PAM16, SLC30A1, SMIM19, SLC20A2,
MCF2L, JOSD2, NKAIN2, TNNI3, TMEM176B, P4HA3, USP3, LRRC8A, ANKRD39, RNF225, ARHGAP36, RETREG1, EPOP, OR7G2, LRP12, ZNF345, GP1BB, RGS7, DIDO1, CATSPERG, MORF4L2, GRIK5, SEC22A, ERMAP, GDNF,
TOP3A, SCAF1, VRTN, ATXN2, PLK5, BAK1, OR13J1, PTGES2, DISP1, FAM185A, CAPSL, MANSC1, RNF216, AARS2, CCDC71L, PLEKHG6, VGLL1, PARD3B, TWIST1, UGT3A2, BHLHA15, OR10A2, RABGAP1L, NLRP4, ALDH4A1,
PRRG1, ARHGAP9, PENK, CYB561D1, TBPL2, SLC2A8, PDCD2L, AP1AR, PVR, CCNJL, FASN, SLFN11, FAM43B, FAM120A, RAB11FIP2, DAZL, ATP5PF, GLT8D1, SPCS1, UBE2S, DHDDS, FAM76B, GNG4, SYNGR1, SLK,
PM20D1, NIF3L1, PPIL3, NALCN, GLRB, TCL1B, SAXO4, ADD2, BCL2L1, CFB, SAPCD1, MALT1, FAM229A, TSSK3, KAT2A, RSPO4, FAM90A19, FABP6, NDUFAF3, POU3F3, RNF7, SPATA17, ADAM20, MLPH, CFAP45,
LINGO4, TMEM132C, ANKRD34B, CTDSPL2, MECP2, KRTAP7-1, CYP1A1, GPRC5B, RAB3IL1, BEST1, FASTK, GJC2, ACOT11, UST, TAS2R13, CPLX1, MAPKAPK3, MAPK1IP1L, DNAJC3, NDUFS4, RBFOX3, SYT12, CHAC1, DEFB136, KCTD11,
ATP6V1D, UNG, SELENBP1, ARL5C, BATF, OR52A5, CBX3, DUSP13A, IL12RB1, NIPAL3, TMEM45A, PRPF38A, GNA13, SLC16A13, SLC7A6, FNDC5, RBMS1, RNF19A, HMG20B, CTHRC1, CD93, LHX4, GDPD2, UBE2F, OR10W1,
CHORDC1, ADGRV1, VPS39, CDH17, NDUFB4, PCK2, FMN2, SIGLEC1, METTL8, PABPC1L2B, MAMDC4, MARCKS, FEM1C, DYNLT3, KCNA4, GSDMC, OCLN, RBM12B, OR2D3, TAFAZZIN, ENTR1, CDKL5, WASHC2C, SERPINH1, CSTA,
CYP4F8, P2RY4, CD163L1, PRKAR1B, PPP1R27, CRK, SFR1, ALDH16A1, UBAP2, ARHGAP10, SBDS, LRRC31, EMSY, RTKN, TK2, OR2A1, CRTAP, RINL, NUDT12, FXYD7, IRX1, ATG16L2, CRYBB2, POLR2H, SAPCD2,
PPP3CB, SHD, UVRAG, ANKRD34A, TINAGL1, PROP1, CLCA2, SECTM1, SLC5A5, HYCC1, ACSM4, CDC50A, FRY, IKBKE, CUEDC1, GLYAT, ADCY4, NFKB1, GPC4, EML3, DGAT1, HECW2, HES3, APCDD1, MACF1,
LINGO3, RHOBTB2, MTRF1L, PIP5K1B, CACNA2D3, SLC68A1, ZSWIM6, TSPAN9, VAMP8, NME4, LDB3, SCO2, RC3H2, PIGK, CAPN12, NUMB, SCRG1, DPP3, WIZ, DNALI1, CDHR2, PROSER1, NHLRC3, HTR1F, NSF,
SLC10A7, OR5B12, CCM2, ADAMTS2, PTPMT1, ACTG1, SMARCD2, PCOLCE2, NFKB2, G0S2, FBXO30, HIP1R, DPEP2, RCN3, CCDC28A, STAM2, NOD1, LAMC3, COL18A1, PGRMC1, TCF21, JUP, KLK11, INSR, HOXC10,
EPN2, PHACTR4, DMTF1, NDRG2, SIAH2, RAB5A, MSANTD1, SLC13A3, FAXC, STK40, GAMT, SMIM1, ERN2, TMEM47, EPB41, ZGLP1, BEST2, CNFN, MVD, RTN3, RUBCNL, HRAS, ACBD3, NAALADL2, IGSF9,
PGPEP1L, CYCS, IRAG1, CIITA, ABCA1, EIF4EBP1, VIL1, PLEKHB1, IBTK, MEIS3, SLC35B2, PLEKHG3, TMEM223, NTN3, BTBD17, MPST, PRXL2C, SETDB1, ZDHHC12, IFIT3, LTO1, HNRNPK, CDK2AP1, ARFGEF3, IRF1,
UBTD1, CCDC149, MMD2, DCLRE1C, LDLRAD2, AGBL2, BTG2, LRRC58, UBE2Q1, P3H3, TUBB2B, CRYZL1, HIPK1, OAT, TLE3, CEND1, GFI1B, HSPBAP1, DNAI4, HSD17B14, NTNG2, PTGER1, CARMIL1, SP2, PLEKHO2,
CBY1, NID2, NLRP12, SEC14L3, GPATCH4, IL31, CHD3, ETV4, DOK5, CREB5, LONP1, FOXI1, ZFAND6, ZNF687, MUC5B, VLDLR, SLC16A3, LPAR1, SLC16A8, RBM38, WDFY3, RIPOR3, TCP11, MIDN, GPR139,
TPM3, PTPRT, GYG1, TM7SF3, ALDH1A2, PPFIA4, SEMA4B, ZBTB44, HNRNPAB, AXIN2, SLC25A36, LUC7L2, COMP, PLA2G12B, KY, POLI, VAMP5, XPNPEP2, UNC13C, FAM181A, SH2B1, KCNE1, KRI1, HAL, MPZL1,
MEX3B, GJA3, GSN, SYT2, FFAR2, BRCA1, NSD1, PHF2, TRERF1, KMT5C, ARHGEF10L, ZBTB40, ZNF280B, KRTAP3-1, AKNA, TRANK1, HINFP, OPN4, CCDC190, RASGRP2, GMPPA, KPNA6, EPOR, GRAMD1A, NRBF2,
RIMS4, VSIG8, ACOT12, TEX29, PRICKLE1, AHCYL2, ATP4A, BCOR, MMAB, TBC1D4, PLEKHD1, DPH3, OXNAD1, DPCD, NCKAP5L, METAP2, OSMR, HTRA4, SYNGR4, TMEM143, TACR3, OR6N2, RIN3, ELAVL1, DBR1,
MYO5B, KLHL10, SMIM38, PRPS2, CD40, SLC26A5, CNOT11, AK7, BATF2, ARL2, PSMB11, TMBIM6, BDH2, TEAD3, RBP7, STAC, POLA1, ZNF385B, NUDT18, WNK1, STX4, TEAD4, PIERCE1, TMBIM4, CD99L2,
ST6GALNAC2, TMEM164, NINJ1, PTPRJ, LIN28A, TNS1-AS1, FAM236B, TCAF1, COX15, CUTC, HSPB8, MUC5AC, OTOL1, METAP1, CD53, CIROZ, DSG1, COL6A5, ARAP1, THAP4, FBLN7, SEPTIN7, FGFR1, RAB31, RASGEF1B,
ARTN, CCDC18, NPAS2, MYOM3, NR0B2, ZNF407, FHIP2B, IGF2BP2, SLC44A2, RNF170, PRM3, SLC4A11, CIMIP4, CCDC93, MASP1, TREML1, CHADL, PDXDC1, MPV17L, SEPTIN2, COPS3, HS2ST1, SELENOF, SERHL2, CDK1,
PPFIA3, TRAPPC10, H2AC4, CENPT, PLAUR, NCOA3, TRPM4, CYP17A1, AWAT2, MAP2K5-DT, MPP4, TMEM200A, ZBTB26, ZBTB6, EIF2B2, VAPA, GRK2, ANP32B, TNFSF14, ZFAND3, MTUS2, AQP5, ADH1B, HDAC5, LRFN3,
TIMM13, FAM8A1, GPS2, CEP295NL, WFDC2, HCCS, GPATCH1, ADAMTS16, TCERG1, ALKBH5, ATXN10, ASB6, OR52R1, LRP3, ZNF511, MS4A6A, OR13F1, ESRRA, KHDC4, PEBP4, SLC6A20, KCTD8, MORN3, CYP46A1, PRKG2,
VGLL4, DOK2, EMX1, FABP5, POLD1, RSPO2, ACOT7, ACADSB, ALPK2, SYTL4, RUNDC1, HOMER2, OR51V1, NUF2, FUT4, VGLL2, SNTG2, ISM1, ZDHHC17, SLC2A7, TBATA, H1-0, CELF1, AP1S1, IFI30,
PSME2, TXNDC17, LZIC, NMNAT1, FAM167B, NPNT, CSF2RA, TRMT2B, DIABLO, ACTR1A, NKX6-1, MEDAG, RCCD1, PGCKA1, GSTP1, DNAJB8, NHLRC1, ANKRD13D, SNX18, WDR86, SNRNP27, SNAPC5, LITAF, SYBU, SIGLEC9,
IRS1, SEPHS2, ATRIP, FOXF1, DGLUCY, LRIG1, DECR1, ZNF420, CD34, UNC5CL, PACS1, TEX44, RADIL, STOM, LAMTOR3, HEPACAM, RPS15, ASB7, LINS1, SOBP, TMEM108, SLC39A6, BMX, NRM, PRKCA,
SYCN, TTF2, MIURF, COL11A1, TPPP3, STAG3, SCCPDH, RASA2, MC2R, PTOV1, PELI2, TEX38, BFSP2, ADCY9, ARRDC4, MAD2L1BP, CATSPER4, PTGER4, DUOX2, OMA1, NPAS1, GLYR1, UBN1, TBL2, DNAJC13,
HINT1, DUSP8, PTER, SLC15A1, STYX, HLA-DQB2, RPL36A, ZNF367, CPNE2, MSL2, DGKK, NUP155, PEX11A, WDR93, DPPA5, MRPL49, DMBX1, FMNL3, TANK, GATM, TMA16, NT5M, REXO1, COPS2, QPCT,
SPO11, PDE4A, SLC16A12, CSF2RB, CLDN3, RNF144A, TARS3, GLIPR1L1, HSP90AA1, CAMK2G, NUP43, ESRP2, CHMP6, NOD2, MSI1, SLC17A1, TMEM222, NPAT, ATM, CPNE1, LRRC56, MTA3, HOXB5, MANF, CLSTN3,
UBR1, LEPROT, PLCB3, TBCC, TKTL1, LAP3, STX3, GAPDH, NR1D1, MANBAL, GPSM1, PTPN3, ZNF771, FAM156A, RGMB, EPB41L4B, ANKRD27, CAPN9, TLX2, PTAFR, TNK1, MON1A, NFE2L2, NDUFS6, MRPL36,
CHAD, TULP4, R3HDML, KLC4, EGLN3, SLC6A17, IRF2BPL, PDSS2, NME2, FAM131B, GCN1, OR10J5, ITGA8, TRNAU1AP, L3MBTL2, EVI5L, ALPP, ZDHHC7, TLR9, NSG1, ADCY5, QRFP, GKN1, RRAD, TRPM2,
ARHGAP42, TGFBR2, PAQR3, SMURF2, SMIM44, PANX2, KCNC2, DAXX, GC, SYNC, ANO4, SNAP47, HIVEP3, VPS35, AKAP17A, NDRG1, C1QC, MAP3K15, MAGI3, CYBC1, PTP4A3, VARS1, MAZ, TTC34, VWC2,
CES4A, RPEL1, SCUBE2, ITGA2B, KDF1, SPIB, MLXIPL, NCOA6, ZNF777, SRRM4, PLSCR3, PKIG, TMEM95, TNFAIP3, VDAC2, CXXC5, CPXM2, VANGL2, SYT15, PID1, TSC2, NTHL1, GNL2, PARPBP, NUP37,
NAPSA, TTC39B, L1TD1, SDC1, NMRK2, HCN2, IQCB1, CPB2, GFI1, ERMARD, ATP1B2, S100A13, S100A1, FAM180A, SEC23A, TMEM184A, BEX4, RNF8, PURA, KLF3, PRR15L, TMEM178B, ARK2C, FLRT2, SCAPER,
C2CD2, TTYH1, PDE3B, HOXC4, FBXW8, PLEC, NEBL, CASP9, KISS1, GLIPR1, COX18, TMEM239, TDRD7, ALOX12, VSIG10, F5, XPO6, ANP32E, FOXN2, BASP1, UQCRFS1, TMEM86B, RPS14, LMTK1, PADI3,
HBQ1, KIF5B, PSMG2, FGG, PRKD2, DNAJC5G, CST7, SORT1, DDX47, TMEM38A, ALKBH2, CSRNP1, QRICH1, ARHGAP5, ABHD14B, TPI1, ATXN2L, CFAP73, MLLT6, NEUROG1, CHCHD4, DQX1, CCDC33, FAM234A, MCM9,
ZDHHC11, LHFPL1, GDF3, CYB561, CNTN2, TIMM9, CD6, ORAI2, RNF145, EHHADH, PPP2R2C, CCDC83, ST6GALNAC5, ITIH1, SLC22A8, RAI1, NME3, TIFAB, SLC38A9, TRNP1, OS9, PSORS1C2, SPPL2C, ACKR4, APOH,
PRSS27, PARD6B, LGALS12, FBXL8, TOP2B, MAP7D3, GRTP1, MIER1, CDKN2A, OR5F1, EPHB1, SNX16, WEE1, GJB5, LGALS1, MATCAP1, AHRR, APAF1, IKBIP, TMEM259, PTK7, BCL7C, GPER1, OR8B4, CLDN17,
OR4C12, HIBADH, GMIP, OR5AL1, CEACAM19, PPM1B, PPARGC1B, USP25, FBN2, KDELR2, ABITRAM, WNT11, SEMA3F, OR51S1, GTF2H1, HPS5, RBM11, SLC12A4, SLPI, EPHB6, TANGO2, ARVCF, EIF4E2, MSS51, AMIGO3,
IFFO2, FGF19, CCNK, BCL2L15, TRIP12, SEMA3B, SAC3D1, HAX1, LTA, ENTPD4, BTC, CATSPERE, SEMA6A, PLXNB1, SEC31B, IL12RB2, GARIN5B, ERC1, MEX3C, CTSZ, ELOVL6, PRAG1, SNX14, NR4A3, KCNN1,
GFY, HYAL2, SLC39A14, ELP2, VSIG1, MYO1B, RPS6KC1, SEMA6B, WDR75, SAE1, ANKRD1, ZMYM3, VPS26B, NCAPD3, TMEM17, SLC19A1, HAUS2, BLOC1S2, SLC5A10, TRIM46, CDH13, PRKAR2B, MRPL38, INSL3, WT1,
CCDC13, MT1X, LHFPL7, ITGA11, CCDC194, SOX10, CHST9, SOX3, SIN3B, B9D2, NGB, FGF11, TLX1, FPR2, CCDC42, CCL19, TOMM34, NTN4, SACK1D, MYCN, BRD8, KIF20A, MED18, LNX2, THRA,
HCRTR1, ITPKA, UAP1L1, UNC5B, MMP17, ST14, OR14A2, CCDC88B, MARCO, ARMH4, IMPDH1, MMP2, QRICH2, CLASP2, CNIH3, SPATA31H1, PWWP2A, LMX1A, FXR1, FBXO11, ATF6B, PER3, APOO, EPN1, GUCY1A1,
AK5, TFAP2A, ADGRA1, PLPPR4, SPINDOC, ABCC10, CASTOR2, ECHDC3, RPP25, TMEM140, ZBTB4, PRCD, ZNF697, PPEF2, EPB41L2, PHLDB3, RIMS1, GDA, DHCR7, RCC2, PAM16, PDE6B, SERPINB6, GREM1, ITGB1,
PKP3, CNOT8, ARL6, PRDX3, RCOR2, MIER2, MGME1, WARS2, MKI67, STRN3, ALDH1L1, MYO9B, PSAPL1, TAFA3, BACE1, ABHD16B, XAF1, FZR1, CIROP, CSNK1A1, TXLNA, HGSNAT, NDOR1, CITED4, ZBTB42,
HAUS8, UTP15, ANKRA2, ESYT3, MAPKAP1, CMTM4, IRAG2, CFAP251, STXBP5L, KHNYN, B3GNT8, LIME1, TMEM229B, CTCF, SPSB2, ERLIN1, CBLN4, DDI1, OR2B6, PIP5KL1, ALG5, EXOSC8, CEP19, PIGX, GNG8,
SFXN5, UTRN, NUP58, SMIM43, KRT18, KLK10, ZBTB46, NOBOX, PRICKLE4, USP6NL, RILPL1, CFAP77, SPMAP2, IVNS1ABP, ZNF703, F11R, OR11H7, ANO8, CDC20B, RCBTB1, DHCR24, MYH13, RIMKLA, HS3ST5, SRBD1,
HSPA9, SPCS2, LOXHD1, AP3B1, PRR36, TEX36, HEATR6, MAX, MTSS2, LENG9, EAF1, SNX22, WDCP, SH3GLB1, GALNT15, TYSND1, AGBL3, CEP170B, EIF5A2, PPP1R1C, SH3BP1, ACP4, CRYL1, KRT5, PPM1D,
EEF1E1, CCAR2, PALD1, ABCG5, SLX9, ALKBH7, ZBP1, TUBGCP6, GPRC5A, SH3GLB2, MED26, SLC19A2, BCAM, IFT54, SNPH, SDE2, BEND4, PLIN2, RASGEF1C, UGDH, ADCK5, NEU2, NEIL2, C3, ECEL1,
RARG, RASD2, RNF220, COPZ1, TNNC1, HIF1AN, HNF4G, ATG9B, A4GNT, NDUFB9, TATDN1, CMKLR1, MBLAC1, SMPD4, DDR1, BRD1, GLP1R, MRPL47, TMEM120A, NALF2, PPP2R2B, RPL28, LDAH, AFF2, LIAT1,
CYP4V2, IKZF1, SDHC, CCDC17, CCT7, NR5A1, H2AB2, IMPG2, PRSS8, MOCOS, HEYL, ESYT1, GAPDHS, PTDSS2, MPND, STAP2, SOCS1, JPT2, GALR3, ACOT9, ALCAM, ZBTB7B, TRAIP, XPO5, MRTFA,
ELAVL2, RB1, PRKAB1, MRPS25, IQGAP1, RGS9BP, TRAPPC6B, FOXL1, CLDN19, MTX3, PSMA3, TNFRSF8, ARHGEF28, ZNF260, GRM2, LY6D, SLC4A1AP, GGT7, TUB, TFEB, HNF1A, SETD4, CERS1, RUSC1, RCAN1,
ABTB1, PEX5, NT5DC1, LEF1, PROC, HECW1, ST6GAL2, EBI3, ZIC3, SNRPA, DVL1, COMTD1, SLC26A1, MATN2, HCST, YBEY, SURF4, ZNF446, SIRT1, KIN, ATP5F1C, SGTA, TMC8, NPHP4, OR51Q1

Gene list: Ebf2
early B-cell factor 2. The protein encoded by this gene belongs to the COE (Collier/Olf/EBF) family of non-basic, helix-loop-helix transcription factors that have a well conserved DNA binding domain. The COE family proteins play an important role in variety of developmental processes. Studies in mouse suggest that this gene may be involved in the differentiation of osteoblasts. [provided by RefSeq, Oct 2011] (NCBI Entrez Gene Database, 64641)
Link: https://ncbi.nlm.nih.gov/gene/13592
